Organism: Pseudomonas aeruginosa PAO1
Source: Gene Ontology annotations
Aspect: molecular function
Evidence codes: IBA biological aspect of ancestor; IEA electronic annotation

Genes annotated directly (7):
- adhA: enables, IEA
- adhC: enables, IEA; IBA
- hom: enables, IEA
- PA1146: enables, IBA
- PA1991: enables, IBA
- PA5186: enables, IBA
- zwf (glucose-6-phosphate 1-dehydrogenase): enables, IEA

GO term: alcohol dehydrogenase (NAD+) activity
Catalysis of the reaction: an alcohol + NAD+ = an aldehyde or ketone + NADH + H+.
Identifier: GO:0004022
Synonyms: aldo-keto reductase (NAD) activity
Parent terms: is a alcohol dehydrogenase [NAD(P)+] activity
